Disease: SIM1-related Prader-Willi-like syndrome
Species: Homo sapiens
Database: GenCC gene-disease validity submissions
Identifier: MONDO:0018355

Genes (1):
- SIM1 (SIM bHLH transcription factor 1): supportive (autosomal dominant, Orphanet) PMID:23778136
